# positive regulation of microtubule depolymerization

Organism: Caenorhabditis elegans
Source: Gene Ontology annotations
Aspect: biological process
Evidence codes: IDA direct assay; IMP mutant phenotype

Any process that activates or increases the frequency, rate or extent of microtubule depolymerization.

Genes annotated directly (2):
- spas-1 (Spastin homolog): involved in, IDA PMID:17531954; IDA PMID:18202664
- cls-1 (Protein CLASP-1): involved in, IMP (occurs in SM lineage cell hermaphrodite) PMID:24780738

Identifier: GO:0031117
Synonyms: microtubule destabilization; positive regulation of microtubule disassembly; up regulation of microtubule depolymerization; up-regulation of microtubule depolymerization; upregulation of microtubule depolymerization
Parent terms: is a positive regulation of microtubule polymerization or depolymerization; is a regulation of microtubule depolymerization; is a positive regulation of protein depolymerization; is a positive regulation of supramolecular fiber organization
Regulates: positively regulates microtubule depolymerization
